GO term: positive regulation of transcription of Notch receptor target
Species: Danio rerio
Database: Gene Ontology annotations
Description: The activation of transcription of specific genes as a result of Notch signaling, mediated by the Notch intracellular domain.
Identifier: GO:0007221
Parent terms: is a positive regulation of transcription by RNA polymerase II; part of Notch signaling pathway
Aspect: biological process
Evidence codes: IBA biological aspect of ancestor; IEA electronic annotation; IMP mutant phenotype

Genes annotated directly (4):
- maml2 (mastermind like transcriptional coactivator 2): involved in, IEA; IBA
- maml3 (mastermind-like transcriptional coactivator 3): involved in, IEA; IBA
- maml1 (mastermind-like transcriptional coactivator 1): involved in, IEA; IBA
- asb11 (ankyrin repeat and SOCS box containing 11): acts upstream of or within, IMP PMID:21124961
